GO term: spot adherens junction
Species: Canis lupus familiaris
Database: Gene Ontology annotations
Description: A small cell-cell adherens junction assembled during the cellularization stage of insect embyrogenesis; spot adherens junctions later fuse to form the zonula adherens.
Identifier: GO:0005914
Synonyms: punctum adherens
Parent terms: is a adherens junction
Aspect: cellular component
Evidence codes: IEA electronic annotation

Genes annotated directly (1):
- PGM5 (phosphoglucomutase 5): located in, IEA
